Organism: Homo sapiens
Source: Rat Genome Database disease ontology annotations
Evidence codes: IAGP association of genotype and phenotype

Genes annotated directly (1):
- TBK1 (TANK binding kinase 1): IAGP from ClinVar PMID:25741868

Disease: spastic hemiplegia
A spastic cerebral palsy that affects one side of the body resulting in stiff arm, hand and leg. On the affected side, the arm and leg may not develop normally.
Identifier: DOID:10967
Synonyms: congenital hemiplegia; hemiplegic cerebral palsy; hemiplegic infantile cerebral palsy; spastic hemiplegic cerebral palsy
Parent terms: is a spastic cerebral palsy; is a hemiplegia
